Cell type: Mast cell, Adipose tissue
Species: Homo sapiens
Database: CellMarker 2.0
Cell Ontology: CL:0000097
Papers: Spatial mapping reveals human adipocyte subpopulations with distinct sensitivities to insulin. Cell metabolism 2021 (PMID 34380013)
Tissue: Adipose tissue
Condition: normal

Marker genes (2):
- CPA3 (carboxypeptidase A3): experiment (PMID 34380013)
- TPBS2: experiment (PMID 34380013)
